Relations of Homo sapiens UTS2 in MSigDB transcription factor motif sets, through Pathway Commons

UTS2 has its expression controlled by HAND1; PAX4; ZHX2.